anion transmembrane transport
Homo sapiens, Harmonizome dataset GO Biological Process Annotations 2015

A process in which an anion is transported from one side of a membrane to the other by means of some agent such as a transporter or pore. (Gene Ontology, GO_0098656)

Link: http://amigo.geneontology.org/amigo/term/GO:0098656
Set type: biological process

Genes (213):
ABCA1, ACACA, ACACB, ADAMTS8, ANKH, ANO1, ANO10, ANO2, ANO4, ANO5, ANO6, ANO7, ANO8, ANO9, APOL1, AQP1, AQP6, BEST1, BEST2, BEST3, BEST4, BSND, CCT8L2, CD36, CFTR,
CLCA1, CLCA2, CLCA4, CLCC1, CLCN1, CLCN2, CLCN3, CLCN4, CLCN5, CLCN7, CLCNKA, CLCNKB, CLIC1, CLIC2, CLIC3, CLIC4, CLIC5, CLIC6, CPT1A, CPT1B, CPT2, EMB, FXYD1, FXYD3, GABRA1,
GABRA2, GABRA3, GABRA4, GABRA5, GABRA6, GABRB1, GABRB2, GABRB3, GABRD, GABRE, GABRG1, GABRG2, GABRG3, GABRP, GABRQ, GABRR1, GABRR2, GABRR3, GLRA1, GLRA2, GLRA3, GLRA4, GLRB, LRRC8A, MPC1,
MPC2, NMUR2, PCYOX1, PEX3, PRKAA2, PRKAB2, PRKAG2, RHAG, RHBG, RHCE, RHCG, RHD, SLC12A1, SLC12A2, SLC12A3, SLC12A4, SLC12A5, SLC12A6, SLC12A7, SLC12A9, SLC13A1, SLC13A5, SLC15A4, SLC16A1, SLC16A12,
SLC16A3, SLC16A5, SLC16A7, SLC16A8, SLC17A1, SLC17A2, SLC17A3, SLC17A4, SLC17A6, SLC17A7, SLC17A8, SLC18A3, SLC1A1, SLC1A2, SLC1A3, SLC1A4, SLC1A5, SLC1A6, SLC1A7, SLC20A1, SLC20A2, SLC22A1, SLC22A11, SLC22A16, SLC22A3,
SLC22A4, SLC22A5, SLC22A6, SLC22A8, SLC22A9, SLC25A12, SLC25A13, SLC25A15, SLC25A17, SLC25A20, SLC25A22, SLC25A26, SLC25A3, SLC25A42, SLC26A1, SLC26A10P, SLC26A11, SLC26A2, SLC26A3, SLC26A4, SLC26A5, SLC26A6, SLC26A7, SLC26A8, SLC26A9,
SLC27A5, SLC32A1, SLC34A1, SLC34A2, SLC34A3, SLC35A2, SLC35A3, SLC35B1, SLC35B2, SLC35B4, SLC36A1, SLC36A2, SLC36A3, SLC36A4, SLC38A1, SLC38A10, SLC38A11, SLC38A2, SLC38A3, SLC38A4, SLC38A5, SLC38A6, SLC38A7, SLC38A8, SLC38A9,
SLC3A1, SLC43A1, SLC43A2, SLC4A1, SLC4A10, SLC4A11, SLC4A2, SLC4A3, SLC4A4, SLC4A5, SLC4A7, SLC4A8, SLC4A9, SLC5A5, SLC66A1, SLC6A14, SLC6A15, SLC6A18, SLC6A20, SLC6A3, SLC6A8, SLC6A9, SLC7A1, SLC7A10, SLC7A11,
SLC7A13, SLC7A14, SLC7A2, SLC7A3, SLC7A4, SLC7A5, SLC7A6, SLC7A7, SLC7A8, SLC7A9, TTYH1, TTYH2, TTYH3
